Gene list: GOBP_REGULATED_EXOCYTOSIS
Species: Homo sapiens
Database: MSigDB 2026.2.Hs, GO biological process
Description: regulated exocytosis
Exact source: GO:0045055

Members (210):
ABCA12, ABCC4, ADGRE2, ADORA3, ADRA2A, ANXA3, AP1G1, ARL8B, BAIAP3, BRSK1, BTK, CACNA1B, CACNB4, CADPS, CADPS2, CALM3, CASK, CBARP, CBL, CCL3, CCR2, CD160, CD177, CD300A, CD84,
CDK5, CEACAM1, CHGA, CLNK, CLTRN, CORO1A, CPLX1, CPLX2, CPLX3, CPLX4, CRHBP, CSPG5, DNAJC5, DOC2A, DOC2B, DTNBP1, DVL1, EFR3A, EQTN, F2RL1, FBXL20, FBXO45, FCER1A, FCER1G, FCGR2B,
FCGR3A, FERRY3, FES, FGR, FMR1, GAB2, GATA1, GATA2, GNAI1, GNAI2, GNAQ, GPR151, GPR15LG, GPX5, GRP, HCK, HLA-F, HYAL3, IGHE, ITGAM, ITGB2, KCNB1, KIT, KLRC2, KLRF2,
LAMP1, LGALS9, LRRK2, LYN, MICAL1, MILR1, MRGPRX2, MYH10, MYH9, NAPA, NAPB, NCKAP1L, NKG7, NLGN1, NLRP5, NPY, NR4A3, ORAI1, OSBPL2, OTOF, P2RX1, P2RY1, PCLO, PDPK1, PIK3CD,
PIK3CG, PIP5K1C, PLA2G3, PLEK, PPFIA2, PPFIA3, PPP3CA, PPP3CB, PREPL, PRKCB, PRKCG, PRRT2, RAB10, RAB11B, RAB11FIP1, RAB11FIP2, RAB11FIP5, RAB15, RAB26, RAB27A, RAB31, RAB3A, RAB3D, RAB3GAP1, RAB44,
RAB5A, RAC2, RAP1A, RAP1B, RAP1BL, RASEF, REST, RIMBP2, RIMS1, RIMS2, RIMS3, RIMS4, RPH3A, RPH3AL, S100A13, SCAMP5, SCIN, SCN11A, SDF4, SEPTIN5, SLC18A2, SLC4A8, SNAP23, SNAP25, SNAP29,
SNAP47, SNAPIN, SNCA, SNX4, SPHK2, SPI1, STEAP2, STX11, STX19, STX1A, STX1B, STX2, STX4, STXBP1, STXBP2, STXBP3, SV2A, SV2B, SV2C, SYK, SYN1, SYN2, SYNGR1, SYNGR2, SYNGR3,
SYNGR4, SYNJ1, SYP, SYT1, SYT10, SYT11, SYT12, SYT13, SYT15, SYT17, SYT2, SYT3, SYT4, SYT5, SYT6, SYT7, SYT8, SYT9, TAC1, TMED10, TMEM79, TPH1, TRPV6, TSPAN18, UNC13A,
UNC13B, UNC13C, UNC13D, VAMP2, VAMP7, VAMP8, VPS18, WNT7A, ZP3, ZP4
